RBP2 (retinol binding protein 2)
Homo sapiens, TFLink, small- and large-scale evidence

Targets (1463):
MIGA1, CIAO2A, AQR, TSR2, COX10, GFM2, USP21, TATDN3, LEO1, PPIH, DNAJC2, SRP14, SNX29, OBI1, SLC35E1, POLN, GNPAT, STX16, UQCC4, USP24, SLC4A1AP, TMEM258, MORN2, PSMD12, ERH,
EPRS1, CENPL, EXOC8, TSLIG3B, ZNF79, ERCC8, TSN, URM1, PEF1, MRPS23, PEPD, IFTAP, SIKE1, MRPS30, CETN2, USP16, UQCRH, GATB, RPS6KB2, KLHDC10, SETD3, YARS2, TSNAX-DISC1, MRS2, CEP192,
PSME3, SNIP1, UROD, AOPEP, TMEM218, GTF2F2, NDUFV1, FAM216A, CCDC174, MRPL30, TAX1BP3, ATP13A4, FRS2, ESYT1, SEC23IP, THRAP3, NDUFS6, FDX2, DPH6, TCERG1, EIF2D, FASTKD3, ZCRB1, FKTN, DPP8,
ABRAXAS2, RBM26, PIGG, MON2, COPE, CCDC86, RPF2, ING4, MDP1, B3GALT6, NOB1, PGBD4, HECTD3, KBTBD4, ZDHHC6, GALNS, PMPCA, RPF1, PPME1, SNRPC, ANKRD11, DCTN5, NME1, CDCA8, PSCA,
RARS2, WDR7, RNF151, MTG2, KATNIP, MED16, PSMB1, LZIC, SUPT7L, PRRC2C, ZNF837, ISY1, ORC3, ACAD9, TSNAXIP1, RFC1, SOS1, MRPS18A, ZNF668, PIH1D1, TROAP, VPS4B, ZCCHC4, HNRNPA0, C1orf52,
HAGH, GPATCH4, PGLS, EMC4, UNC50, HINT3, ZHX1-C8orf76, RPL29, C16orf95, ABCF2, SRP9, MRPL39, GSTCD, FRS3, MDH1B, SERPINI1, ILF3, TIGD7, RFXANK, ANKRD54, CCDC191, CMTR1, COMMD2, ZSCAN30, B4GALT7,
ZNF12, PKN2, TAF5L, HSPH1, ZNF165, RALGAPB, XPO5, PUM3, TCEANC2, SPG7, GID8, EME2, HAT1, RBBP5, FCF1, MEF2B, BCCIP, ESF1, TYW3, PRMT7, DESI1, TGDS, BRAP, CUL9, DNAAF10,
FBXW9, NCBP2AS2, EEFSEC, MRTO4, UGGT1, UTP20, ATP6V1D, NCAPH, CDK11B, POLR2K, MRPL55, TRMT61B, TMPPE, WDR24, CWC27, SYVN1, UBAP2, DLG2, HMBOX1, ACTR2, TMEM128, PAF1, WDR75, SDAD1, MRPS31,
CCAR2, SRRM5, SLX9, SMIM12, QTRT1, POLR1A, ZWILCH, MCM4, COG4, MTF1, ZNF581, NUP42, MCM3AP, USP8, TSEN2, LRRC40, API5, MIMS1, BBS10, SMCR8, EIPR1, TRAPPC4, NOM1, PIGK, PPAN,
CAAP1, ALKBH3, TIGD1, HAX1, PRPF38B, CDC20, TXNL1, WDR5B, NSUN5, WDR27, TRAPPC12, SMG7, SRRD, DZIP3, SSNA1, NIT1, UBR4, SMARCAD1, ANKRA2, CCDC66, MOSPD2, BECN1, EME1, TOP3B, ZSCAN25,
PCNT, ISCU, KLHL17, BCKDHA, ATF6, MRM3, MAP3K4, TMEM68, ZNF26, ATP5MF-PTCD1, DEDD2, ZMAT5, STOML2, PRDM10, LPXN, CIAO1, WDR4, GUF1, MAPDA, CKAP5, PITHD1, HMGXB4, CDC16, ZCCHC9, POMP,
HAUS3, DNAJC30, VPS16, SPOUT1, ZNF770, BRF2, ATL2, HSF1, FBXL9P, C21orf58, PPID, HS2ST1, ALG2, TOP3A, STAM, BAG5, WDR77, MED6, CATSPERD, NOXO1, SNX17, ZNF260, C8orf44, AKAP3, TAF3,
BRK1, PRICKLE4, ANKRD24, ZNF133, GTF3C5, PIBF1, NDUFS5, ZNF407, NUDT1, UTP3, TBC1D23, ALG5, TOMM70, GTF2H3, BAG4, PROSER3, MBTPS2, RFNG, DYNC2I1, ZSCAN22, CIRSR, LMBRD2, DRAM2, CCNL2, SDHD,
NIPA2, CRBN, SLC25A16, ANAPC2, GPATCH3, EIF2B1, MIS18A, ZNF791, MAP3K7, C8orf33, SUGP1, NDUFB6, KIAA2013, FAM228B, PIGL, MRPL12, HDGF, CLNS1A, THBS3, CENATAC, GMPPB, NMNAT1, METTL25B, ATG14, ASF1B,
ZNF383, AP4M1, BRD9, SMIM26, WASHC5, ATAD5, PET100, GEMIN7, MIS18BP1, CCDC121, PABIR1, VAC14, PFDN1, MRPL32, RBM22, PDHB, ELP4, IRGQ, ANKRD13C, VRK3, RNF113A, SNAPC5, MDH2, VPS26B, FEN1,
PIGT, TRIT1, HIGD2B, KCTD10, NEURL4, DTL, NUP205, URB2, ZFPL1, NKAP, NUP85, ACBD6, ZNF585B, HACL1, MAP3K12, TPGS1, COG7, SEM1, PIGO, GOT2, CNPY4, DDX21, ZC3HC1, SNRPB, UTP15,
ARMC1, TAS1R1, BCL2L13, ORC1, COQ4, MRPS34, BORCS7, HSPA9, UTP23, MNS1, FBXL12, COIL, TYW5, ACO2, MTRF1, COQ9, NOA1, RPS16, XXYLT1, NLGN2, DDX55, GOLT1B, CYCS, IST1, RPAP1,
PDAP1, BBS4, SLC7A6OS, GATAD1, PSMB6, EARS2, GINS1, USP54, SGK3, TRAPPC10, TCHP, NCBP2, TMEM126B, ABHD18, ADPRS, TNKS, TRIM66, CRYZ, COPA, SDHAF2, TPR, NFX1, UBIAD1, RRS1, TSR3,
SNX13, RRP15, ATP6V1G1, CDCA5, CDADC1, PLAA, ACTL6A, TEX14, NDOR1, TIMMDC1, SYF2, PDE12, ATP7B, EHMT1, TMEM222, PDCD10, EMG1, BOD1, LRPPRC, ZDHHC16, RPS7, RNMT, RPL14, CFAP298-TCP10L, DEF6,
SCRN3, ZNF830, MRPL36, CACTIN, FAM133B, ZFYVE26, AP5S1, GPBP1L1, REXO1, ZNF526, POP5, EXOSC5, ERAL1, SUCLA2, ZSCAN16, AIRIM, RBM17, MCPH1, PPIL2, PNPT1, ATAD3A, LCMT1, TMEM179B, ST13, KLHL20,
SAP30BP, FARS2, UROS, ECSIT, TMEM41A, KHDC4, HADHA, PINX1, FAHD2A, DUSP12, ZNF576, TOMM22, EFCAB14, ALG8, EXOC4, SLC25A12, SBDS, MAU2, POLR3A, SNRNP40, NOL9, PRPF6, TBC1D15, UBE2L6, RPIA,
SOCS4, RBSN, NOC2L, EMC7, MRPS18C, RNF26, XAB2, MRM2, TUSC2, C15orf40, NBAS, ZMPSTE24, MED21, TOMM5, ZNF408, CENPS, COA5, NDUFAF2, NSL1, RECQL4, MRPL9, GBF1, XTBD1, AFG2A, RO60,
GFER, HDAC6, RPTOR, ESS2, VMA12, ZSWIM8, CLASP1, HTD2, PSTK, FSAF1, TTC31, GYS1, ARFGEF2, GGCT, APOOL, ASH1L, TMA16, EXOSC10, SLC39A9, NOL10, KMT2D, PSMD9, FUBP1, TRAPPC13, NOL7,
CASP9, FRA10AC1, NDUFAF7, MRPL18, ALKBH8, ALG11, REXO4, VMA22, RFX2, SNRPG, MST1, ZNF646, SEC22B, PHB2, OXNAD1, ARL6, YJU2, ZNF2, TRIP4, BBS1, LIAS, ERLEC1, HSD17B10, MRPL47, RANBP3,
NDUFC2-KCTD14, SHC1, TTC4, PURB, NUDT15, PPWD1, MASTL, EIF3G, MTERF4, VPS37A, POLDIP2, MTMR9, ACBD3, NUP214, FAM227B, NDUFA10, NCAPH2, CTDNEP1, USE1, TTC17, NUFIP1, SNRNP200, ADAT2, MRPS11, TP53,
FAU, RICTOR, CEP76, ZNF524, NDUFAF5, SLC35F5, PDSS2, KIF2C, BICRAL, NUP93, RPRD1B, CZIB, TTI1, PARL, ALDH6A1, PPIL4, MAP4K1, PCNP, PSPH, IARS1, ATG4C, PGGT1B, YBEY, ENDOV, EXOSC6,
LRRC47, TMEM183A, LYRM4, SF3B3, CWC22, KRR1, DPY19L4, KDM4D, ATP13A1, SSU72, PNPLA7, MARK4, LSM7, DMAP1, CHMP1B, BMP1, MTHFSD, DTWD1, PWP1, ATRN, POLH, KLF6, SHLD3, DROSHA, PTK6,
EXOSC1, DBT, TMX2, SLC39A6, TERF2IP, CNST, LNP1, TBC1D22B, JMJD4, NOP16, BCAS2, CSTF2, MAN2C1, ING5, APIP, ZNF189, TUBGCP6, CDC26, TMEM223, NEURL2, CHUK, ERLIN2, KIAA0825, SLC25A51, WDR53,
SPRYD4, NDUFA2, TRUB2, EDC4, HSF2BP, FANCB, RAD51AP1, GATC, NDUFS4, TRAIP, ETAA1, MRPL54, ARFRP1, ATXN1L, SLC24A1, CENPQ, MTBP, AP5Z1, MAZ, SURF2, TMEM256-PLSCR3, BRPF1, TBP, GOSR1, BET1,
CNOT7, RDH10, AAR2, CDKN2D, MRPS10, COX16, UQCR10, LYSMD1, CNOT4, COA3, CNOT11, AFG2B, NDUFA9, TMEM43, LRRC41, APBA3, PDCD7, TUBD1, MTF2, DHRS1, DPH2, PEX13, IFT20, CALM2, KAZALD1,
GET4, PIGC, TSPAN10, VPS33A, INTS9, TFB2M, TRMT61A, NSDHL, HMGB1, GAK, NDUFA12, NUP155, PGAM5, SART1, FAM187A, CMSS1, DCAF1, ABHD13, CYB5R5, TRIM52, ABT1, HELQ, NDUFB5, FBXO28, FBXO22,
RBM48, PTGES3L, CPSF7, INO80B-WBP1, VWA8, FAAP24, TIMM13, MOCS3, MECR, ENPP3, TMEM242, LONP1, GOLGA3, VCPIP1, SFSWAP, PDE6D, MED9, UBQLN1, HUS1, TMED10, IMMP1L, HTT, RPS15, NUDT6, ARL6IP6,
INTS1, MPLKIP, ZKSCAN4, SCFD2, QRSL1, KNTC1, SENP3, PEX1, TMEM256, FAF1, DFFA, UBQLN4, RANBP2, WDR48, LSG1, MRFAP1L1, DDA1, FADS2, FAM149B1, RAD51C, PHKA2, WDR33, INTS14, COA6, PDCD2,
IQCH, FAM156A, ODR4, PMF1, URGCP, NLE1, PTCD1, FEM1B, BOD1L1, GLT8D1, GUCD1, MRPL10, SKA3, CEP63, THADA, MRPL57, COMMD1, EXOSC9, RBM42, SEC13, ADAP2, CCDC77, TCP1, ANKRD40, ANKFY1,
MZT2B, NDUFAF8, BPGM, MKRN2, LRRC14, LZTR1, AURKA, CWF19L2, TRIAP1, CHCHD1, STMN3, DGAT1, VPS36, ZNF721, STIL, UBE2V2, SMC2, SPHK2, KDM5A, RPS6KB1, CSPP1, FOXA3, ADSL, RPGRIP1L, RPS21,
MTPN, POLR1F, CCDC97, WDHD1, RPL6, ASB7, DR1, INVS, TMEM248, ENY2, MRPL13, SELENOH, SLC30A6, MAGOHB, NACC1, PTRHD1, MRPL27, DNAJC11, HPS4, ARHGAP1, SNAPC2, SIVA1, PCLAF, METTL16, STAM2,
PURG, UBL7, TLN2, SF3B5, WDR18, ERP44, TBL3, BCAS3, LIG4, PPOX, TBC1D8, RPP14, YRDC, RBM19, MTMR14, SRSF1, FASTK, PPIL3, GID4, YIPF2, SUPT6H, BOP1, MRPL58, FLAD1, SRSF11,
FOXRED1, PSMB7, NOP53, FBXO45, TAF11, LRRC46, XPNPEP3, PEX3, TRMT10C, METTL4, MED28, RAB2B, MRPL22, SOX7, SGSM2, SKP2, EFCAB7, GOLGA4, ERGIC2, SAP18, RRP36, ALKBH1, BORCS8, PEMT, TIMM29,
PSMD4, BMS1, RAB12, CPSF1, TOP2A, CDK2AP2, RNASEH2A, TAF5, LRRC57, ATP5PD, TICRR, CTC1, MRPS17, COMMD9, SNRNP70, MRPL21, EIF2B2, CCDC28A-AS1, HEATR1, MTOR, VTI1A, INTS15, SUPV3L1, PPP1R12B, MCEE,
CENPBD1P, SIRT3, EDF1, ATAD3B, ELP1, RWDD1, USP42, STK16, GTF2E1, METTL2B, BYSL, TTC7A, GLRX3, DZANK1, MIER1, CNTD1, FBXL18, NAT10, MTMR4, EEF1E1, CCDC90B, OXLD1, GCN1, MUL1, CTU2,
RTN4IP1, CENPP, PMPCB, TIMM17A, MED4, ALG1, NGDN, ZNF530, NUDC, PASK, HAUS2, DUS1L, PLEKHM3, ARAP1, ZC3H18, CRLS1, ZNF511-PRAP1, KIF18A, PDCD11, CFAP52, RSRC2, RBIS, CENPK, ZCCHC17, MIX23,
MAGOH, DPH3, EEF1AKMT4-ECE2, SNX8, MAPKAPK5, PSMA2, ADHFE1, NDUFB7, SNRPD3, AP4E1, MRPL3, SDE2, UMPS, QPCTL, DDX51, VIRMA, MRPL50, PARPBP, PIDD1, TAF2, TOMM6, TSLIG2, BORA, C17orf100, MRPS16,
RBX1, GMEB2, MRPS15, CDKN2C, NPM3, PARP3, TRMT13, DNAAF5, SPCS2, MED1, ENTR1, NVL, DGCR8, METTL5, TM9SF1, RRP9, INTS4, CWC15, GATM, ZNF35, EEF1E1-BLOC1S5, GPAA1, NOC4L, CKS1B, MYDGF,
TACO1, TSNAX, SEPSECS, DHPS, NUP133, MNAT1, SNRPB2, ZNF579, SH2B1, ZNF17, HSPB6, TIMM10B, C3orf38, DHX35, EMSY, OGFOD1, HARS2, VPS25, MED27, SLC25A53, GADD45GIP1, LMTK2, TARS1, RIBC1, BTAF1,
VMAC, PINLYP, MYSM1, RPL13, RBM45, CALM3, AARS2, HPS6, RPL7L1, GTF3C4, BUD13, CFAP410, CALM1, MCMBP, KPNA6, SRGAP3, ATPAF2, TMEM230, ARL13B, SPTLC1, TAF12, FEM1A, PAGR1, INO80B, ARID3B,
DCP1A, UBE3B, ANGEL2, NSA2, RPLP2, ACAD10, TMEM208, TYW2, DARS2, KLHL7, NUDT9, TPRN, RAB34, CDC23, CDK11A, KIF15, ZNF622, IBA57, CKAP2L, HASPIN, CDK5RAP1, MZT2A, FASTKD5, RAD54L, ERCC4,
NUP54, ANKS1A, ADAR, INTS7, ABCB8, ARFIP2, CFAP298, TMEM175, RPL9, RPL18A, GALK2, ARL1, ZNF561, LARP7, TAF8, LIN7C, COA8, GLB1L, DDX46, THOC1, GLMP, FAM162A, COMMD10, WARS2, CELF1,
PHAF1, TNFAIP1, RNF139, EIF5B, UBE2D4, ACOX3, METTL2A, RECQL, ZNF514, RABL6, PCID2, IFT140, NIF3L1, TBCC, THOC2, MED19, PIK3R4, TMEM126A, MRPS28, R3HDM1, TSEN15, MMUT, MITD1, ZKSCAN8, ELK4,
MAF1, AASDH, XRRA1, TMEM259, AGPS, ADPRM, LCMT2, SUPT5H, ZBTB6, IDH3B, CCDC25, SIRAL1, TDG, MRPL20, RALBP1, UBFD1, RARS1, KPTN, CCND3, UFD1, NDUFV3, CFAP57, POMK, EMC6, DBF4B,
SNRPA1, TRIM4, RPUSD2, HYCC2, TTC32, MRPS14, RER1, TONSL, CENPF, CAPN10, FAM89B, YIPF3, THBS4, DIAPH3, JTB, ZNF862, TJAP1, SLC35A5, CHCHD2, ATP6AP1L, U2AF1L4, FAM204A, COQ10B, RPS2, SEC61B,
OPA1, CRAMP1, PHF5A, SENP3-EIF4A1, RECQL5, PRPF38A, MDH1, VPS50, SENP1, TRAPPC6A, GTF3C2, ATP5MK, COG2, PSMC5, MED8, TMEM131, RAD54B, SLIRP, TIMM8B, UQCC6, AAMP, NAF1, EPG5, PARK7, VAMP3,
ZNF778, CENPW, TMEM203, PRKDC, RUNDC1, CHURC1-FNTB, BRSK1, NME2, TMEM127, GANC, MED23, TARS2, C12orf43, TOMM7, DCAKD, ATRIP, GTF3C3, STYXL1, MRPL44, DIS3, MRPL46, SUMF1, DDX19A, DDX49, IPO4,
MTX3, RBM18, XPC, RTTN, NOP58, YIPF4, FERRY3, TAF13, NUP37, VCPKMT, WDR43, FBXO15, RGS5, SUGCT, RTEL1-TNFRSF6B, STX16-NPEPL1, COPS2, OGFOD3, RBM28, FBXW7, ZNF212, AIP, RPUSD4, BBX, FAM222B,
TYK2, ZNF551, EMC8, C2CD2L, NPIPB2, GHITM, CAPZA1, RFWD3, DNAJC8, VPS13B, AARSD1, ABITRAM, RPL24, LAS1L, C6orf120, SPPL2B, CGGBP1, PPP1R8, PHF7, STEEP1, TRUB1, POLR3D, SNRPD1, PNO1, GPALPP1,
ZNF138, BRMS1, LONP2, KIF14, ANKRD13C-DT, RNF166, NOP9, CCDC43, MAEA, SRRT, KIAA1143, FAM91A1, CEP89, NCAPD2, AREL1, NDUFAF1, PTCD2, DPY30, KIF20B, SF3B6, METTL18, LDAH, RPS23, KCTD5, LCLAT1,
BTF3, UMAD1, NEK2, ZNF394, PIH1D2, DERL2, SIRT6, ZSCAN20, ZNF785, FAM32A, EDC3, WDR73, ASB6, PALB2, NUDT5, ALYREF, TIMM21, TUBGCP3, SAMD10, SDF2, MRPS35, PSMA5, MRPL43, LMF2, CDKAL1,
NUDCD1, IGHMBP2, SAMM50, ARPC1A, KLHDC4, CWF19L1, ZNF580, TEPSIN, SREK1IP1, NEIL3, STK36, NDUFA7, SMU1, KDM8, SECISBP2, TRIM46, FAM161B, EMC1, ZNHIT6, MRPL16, FANCD2, PSMD1, MZT1, METTL25, UBXN1,
SRPRA, GNPTG, MED20, MIS12, NME3, ZNRD2, DPM1, GIPC2, UBL5, C22orf23, CCDC124, NFE2L2, MED18, EXOC2, EAPP, PSMC1, CHD9, YME1L1, SASS6, SLC33A1, IFT56, KTI12, ZDHHC3, GORAB, RAD23A,
BORCS7-ASMT, DPH1, TMTC3, SRD5A1, NDUFAB1, EIF1AD, UBE4A, PTCD3, LARS2, HIGD2A, RLF, TFIP11, PPIG
